Arnold-Chiari Malformation
Rattus norvegicus, Rat Genome Database disease ontology annotations

A group of congenital malformations involving the brainstem, cerebellum, upper spinal cord, and surrounding bony structures. Type II is the most common, and features compression of the medulla and cerebellar tonsils into the upper cervical spinal canal and an associated MENINGOMYELOCELE. Type I features similar, but less severe malformations and is without an associated meningomyelocele. Type III has the features of type II with an additional herniation of the entire cerebellum through the bony defect involving the foramen magnum, forming an ENCEPHALOCELE. Type IV is a form a cerebellar hypoplasia. Clinical manifestations of types I-III include TORTICOLLIS; opisthotonus; HEADACHE; VERTIGO; VOCAL CORD PARALYSIS; APNEA; NYSTAGMUS, CONGENITAL; swallowing difficulties; and ATAXIA. (From Menkes, Textbook of Child Neurology, 5th ed, p261; Davis, Textbook of Neuropathology, 2nd ed, pp236-46)

Identifier: DOID:9001900
Synonyms: Arnold Chiari deformity; Arnold Chiari Malformation, Type 1; Arnold Chiari Malformation, Type 2; Arnold Chiari Malformation, Type 3; Arnold Chiari Malformation, Type 4; Arnold Chiari Malformation Type I
Parent terms: is a neural tube defect
Evidence codes: ISO sequence orthology

Genes annotated directly (20):
- Map2k2 (mitogen activated protein kinase kinase 2): ISO from ClinVar PMID:17366577
- Larp7 (La ribonucleoprotein 7, transcriptional regulator): ISO from ClinVar PMID:25741868
- Nono (non-POU domain containing, octamer-binding): ISO from ClinVar PMID:25741868
- Phip (PHIP subunit of CUL4-Ring ligase complex): ISO from ClinVar PMID:25741868
- Dpf2 (double PHD fingers 2): ISO from ClinVar PMID:25741868
- Arid1b (AT-rich interaction domain 1B): ISO from ClinVar PMID:10361086
- Fgfr2 (fibroblast growth factor receptor 2): ISO from ClinVar PMID:10067911
- Ppm1d (protein phosphatase, Mg2+/Mn2+ dependent, 1D): ISO from ClinVar PMID:25741868
- Ash1l (ASH1 like histone lysine methyltransferase): ISO from ClinVar PMID:25741868
- Frem1 (Fras1 related extracellular matrix 1): ISO from ClinVar PMID:25741868
- Trpv4 (transient receptor potential cation channel, subfamily V, member 4): ISO from ClinVar PMID:15152081
- Erf (Ets2 repressor factor): ISO from CTD PMID:23354439
- Col6a5 (collagen type VI alpha 5 chain): ISO PMID:33974636
- Usp9x (ubiquitin specific peptidase 9, X-linked): ISO from ClinVar PMID:28492532
- Mecp2 (methyl CpG binding protein 2): ISO from ClinVar PMID:28186668
- Setd2 (SET domain containing 2, histone lysine methyltransferase): ISO from ClinVar PMID:25741868
- Camta1 (calmodulin binding transcription activator 1): ISO from ClinVar PMID:25741868
- Pik3ca (phosphatidylinositol-4,5-bisphosphate 3-kinase, catalytic subunit alpha): ISO from ClinVar PMID:22729224
- Crebbp (CREB binding lysine acetyltransferase): ISO from ClinVar PMID:25741868
- Pten (phosphatase and tensin homolog): ISO from ClinVar PMID:25263454

Genes annotated directly: ISO from ClinVar (6):
Dnmt3a Kmt5b Nfia Pik3r1 Syngap1 Vars2
